Gene set: cd44cd24
Species: Homo sapiens
Database: Harmonizome dataset GeneRIF Biological Term Annotations
Set type: biological term
Association: gene-biological term associations from literature-supported statements describing functions of genes
Measurement: association by literature curation

Genes (9):
- ITGB1 (integrin subunit beta 1)
- CD44 (CD44 molecule (IN blood group))
- CD24 (CD24 molecule)
- PTEN (phosphatase and tensin homolog)
- BRCA1 (BRCA1 DNA repair associated)
- ERBB2 (erb-b2 receptor tyrosine kinase 2)
- JAK2 (Janus kinase 2)
- STAT3 (signal transducer and activator of transcription 3)
- DUSP4 (dual specificity phosphatase 4)
